# single-organism membrane fusion

Organism: Homo sapiens
Source: Harmonizome dataset GO Biological Process Annotations 2015
Set type: biological process

The membrane organization process that joins two lipid bilayers to form a single membrane, involving only one organism. (Gene Ontology, GO_0044801)

Genes (119):
SPESP1 SYT13 TSNARE1 SYT12 SYT16 RAB7A SYT2 DOC2B SYT1 SAMD9L CAV2 EQTN RAB39A SYT17 RAB20 BNIP1 SEC22A C2CD5 SPAM1 MFF AFG3L2 SNAP47 RAB8A RAB9A EEA1
CD9 IZUMO1 STX4 VTI1A VAMP5 SYTL3 DOC2A SYT8 NKD2 STOML2 STX12 GDAP1 SNAP29 PLD6 BAK1 RAB9B VCPIP1 TPST2 STX11 SYT10 CRISP1 STX2 MFN1 IZUMO1R STX5
BAX DYSF SYT4 VAV3 USO1 RPH3AL WIPI2 ADAM2 STX10 ROPN1B MIEF1 SYTL5 SYT9 GOSR2 STX1B VPS4A VAMP2 VTI1B VAMP3 USP30 STX19 YKT6 SYT14 STX16 SYT7
C2CD4B MFN2 SYT5 RAB34 RPH3A SEC22C SNAP25 SNAPIN VAMP7 SYT3 SNAP23 SYT11 STX3 ANKFY1 TIE1 C2CD4A NSF FIS1 VAMP1 VAMP8 CLN3 TECPR1 GNAI3 STX7 CHCHD3
OPA1 SYTL1 STX1A CATSPER1 IRAG2 MYMK SYTL2 BET1 STX6 MIEF2 SYTL4 STX8 VPS41 SERPINA5 TC2N RAB8B STX17 SYT6 RBSN

Link: http://amigo.geneontology.org/amigo/term/GO:0044801
